# relaxation of cardiac muscle

Organism: Bos taurus
Source: Gene Ontology annotations
Aspect: biological process
Evidence codes: IEA electronic annotation

The process in which the extent of cardiac muscle contraction is reduced.

Genes annotated directly: involved in, IEA (5):
- ATP1B1 (ATPase Na+/K+ transporting subunit beta 1)
- GSN (gelsolin)
- KCNJ2 (potassium inwardly rectifying channel subfamily J member 2)
- P2RX4 (purinergic receptor P2X 4)
- PIK3CA (phosphatidylinositol-4,5-bisphosphate 3-kinase catalytic subunit alpha)

Identifier: GO:0055119
Parent terms: is a relaxation of muscle
